Gene list: Sialuria
Species: Homo sapiens
Database: Harmonizome dataset DISEASES Text-mining Gene-Disease Association Evidence Scores 2025
Description: A lysosomal storage disease characterized by increased sialic acid in the urine. (Human Disease Ontology, DOID_3659)
Set type: disease
Association: gene-disease associations from automated text-mining of biomedical literature
Measurement: association by text-mining

Genes (77):
GNE SLC17A5 SLC35A1 NPL ATP7A NAGK NANS SLFN14 ACTN1 CMAS RENBP MPI ANKRD18A NEU1 ADGRL3 DAG1 APOC3 CRMP1 PMM2 KIDINS220 B3GNT2 PEX2 ASPA ST6GAL1 ACTN2
KLHL9 SPTY2D1 FUOM ST3GAL1 ADSS1 NEU3 ZNF275 PODXL TRAPPC11 CTNS FRMPD1 TMEM165 DRC5 NEU2 ASL SLC35H1 NHSL1 SLC35A5 NBEAL2 ST3GAL4 NEXN ALG1 SLC35C1 METTL23 PUSL1
TAS2R43 DPM1 ALG8 NEU4 NCAM1 GALE BPTF GP9 MGAT5 MYO5A NGLY1 TCF15 SGCA TXNDC11 PYROXD1 ZYX CKMT2 SLC35B4 CKMT1B CKB CKM RPS19 FPGT FUT8 MGAT1
IKZF5 GMDS
